Organism: Xenopus laevis
Source: Alliance of Genome Resources disease annotations
Evidence codes: IEA electronic annotation

Associated genes (2):
- plcb1.S (phospholipase C beta 1 S homeolog): implicated via orthology, IEA based on PLCB1 (Hsa)
- plcb1.L (phospholipase C beta 1 L homeolog): implicated via orthology, IEA based on PLCB1 (Hsa)

Disease: developmental and epileptic encephalopathy 12
A developmental and epileptic encephalopathy characterized by onset of refractory seizures in the first year of life with normal to mild developmental delay before onset of seizures but developmental regression and stagnation after seizure onset that has material basis in homozygous or compound heterozygous mutation in the PLCB1 gene on chromosome 20p12.3.
Identifier: DOID:0080459
Synonyms: DEE12; early infantile epileptic encephalopathy 12; EIEE12; PLCB1-related disorder
Parent terms: is a early infantile epileptic encephalopathy; is a autosomal recessive disease; is a developmental and epileptic encephalopathy
